MSC (musculin)
Homo sapiens, TFLink, small-scale evidence

Targets (11):
- CDC25A (cell division cycle 25A): inferred by curator [TRRUST]; PMID 15213307, 29087512
- CDC6 (cell division cycle 6): chromatin immunoprecipitation assay, inferred by curator [GTRD, TRRUST]; PMID 15213307, 29087512, 27924024
- CTLA4 (cytotoxic T-lymphocyte associated protein 4): inferred by curator [TRRUST]; PMID 29087512, 19561533
- DKK1 (dickkopf Wnt signaling pathway inhibitor 1): inferred by curator [TRRUST]; PMID 19148141, 29087512
- FOXP3 (forkhead box P3): inferred by curator [TRRUST]; PMID 29087512, 19561533
- IFNG (interferon gamma): inferred by curator [TRRUST]; PMID 29087512, 19561533
- IL10 (interleukin 10): inferred by curator [TRRUST]; PMID 29087512, 19561533
- IL2RA (interleukin 2 receptor subunit alpha): chromatin immunoprecipitation assay, inferred by curator [GTRD, TRRUST]; PMID 29087512, 19561533, 27924024
- LTA (lymphotoxin alpha): inferred by curator [TRRUST]; PMID 15052269, 29087512
- MCM7 (minichromosome maintenance complex component 7): inferred by curator [TRRUST]; PMID 15213307, 29087512
- MMP2 (matrix metallopeptidase 2): inferred by curator [TRRUST]; PMID 18279606, 29087512
